Organism: Homo sapiens
Source: ChEA3 tissue library, osteoblast
Content: genes co-expressed with the factor in samples of this tissue

Co-expressed genes (300):
TSC22D3 PI15 TNFRSF6B TLR9 SOX18 KLF2P1 MMP23A COL9A2 FAR2P4 PCDHAC2 FNBP1L POTEF FAR2P2 FAR2P1 SERPINA3 CDC42EP5 RGPD2 FIBIN IGFBP2 PCDHA5 PCDHGA3 PAPLN PCDHA2 HIF3A TRIL
CICP3 HMGN2P15 PCDHA12 RGPD1 DCAF8L2 FKBP5 IGKV3OR2-268 OPN3 AC104131.1 RAD51AP2 SINHCAFP1 PCDHA3 CILP2 HSFX1 RP11-17M15.2 B4GALNT4 NOL4L MIR1915HG PCDHA14 SLC16A12 RARA GRIN3B ZNF467 PDZD2 MKNK2
DSC3 PRDM11 SDK1 SCRG1 CASP5 RP11-216L13.17 CYTL1 PLD3 BMS1P9 NPY1R IP6K3 SCX NR2F1 RBM46 SMARCE1P6 CYP4F62P RP11-566F5.1 MRPL50P2 PCDHB2 SPEG MFAP4 BMS1P13 RNF44 RP11-692C23.1 TMEM88
POGLUT2 SPON2 SSPOP CDKN1C ST13P12 HR RP11-460E7.8 SH3BP2 ZBTB46 PAX3 RP1-37E16.12 COL9A3 MCRIP2P1 CTD-2138O14.1 CMTM8 KCNH8 PKIB OR5B17 RP11-215C7.3 MTCO1P23 TCF7L1 MAPK7 HS3ST4 TRAV33 RPL26P19
IMPG2 AC234582.1 MEF2B ZSWIM4 CMTM3 NCOR2 AHDC1 MMP7 GLT8D2 PCDHGB6 DDR1 RASL10B CCL25 PILRA RP11-460N11.2 VWA5B2 BRINP3 PDGFRL F2RL2 MUC1 IGF2BP2 TEKTIP1 TIMP4 NEBL ZFAND3
RP1-258N20.3 SETP3 KDM4B MDGA2 SLC7A10 SLCO6A1 GPRIN2 RP11-475C16.1 FZD2 LMNTD2 NKX6-2 H3C9P TSPAN5 RP11-540D14.8 ANGPT1 RCOR2 OCA2 RP4-559A3.7 RASSF4 PCDHA1 PTX3 PRICKLE4 NSMF LAMP3 INPP5F
KLF5 CORIN JUND PRR15 PNMA8B PPAN-P2RY11 MATN3 TMEM204 RP11-288C17.1 COL8A1 ACER1 SERPINF2 ARHGAP26 ACRBP RP11-1277A3.2 TEX2 RASA4CP SERPINF1 TSPEAR ZNF362 GOLPH3 TTC36 SCARF2 COL4A5 FBLL1
PCDHB10 CDH20 HAND2 TMEM240 ROR2 ZNF497 RPL7AP31 FMO1 UNC5CL MAGEC3 FABP4 SLC6A9 ZCCHC3 SLC22A14 ZNF402P RP11-350D17.3 RARRES2P2 KRT18P3 SLAMF8 PPP1R3F RP11-329A14.1 SIAH2 TBX19 SLC2A9 CBX4
MIA AC066615.1 PLEKHH3 FOXO1 ADRA2A TSPAN8 IL3RA MORF4L1P5 CDX1 ZNF865 KLHL29 DNM3 RRAS ABCC6P2 DKKL1 FAM89B SCARA5 SSTR5 PDGFD DCUN1D2 AC012671.2 AP000889.2 HIGD1AP5 RP11-20D14.4 RP11-220H4.6
RP11-344N17.2 RP11-3L10.2 RP11-65B23.3 RP11-758M4.3 GLIS1 FOXN3 CTD-2206G10.2 OR7E99P RP11-364P2.2 EPHB3 KLF2P4 MLXIP SEMA4G CEL C20orf204 MYPOP NCBP2L PSORS1C2 CACNA1H CTB-50E14.5 CPM CYP4F27P CELSR3 FMO4 AP000619.5
POLRMTP1 EGLN1P1 MTA1 PCDHAC1 GPR63 TFAP2B HS6ST1P1 EXTL2P1 RP11-430A19.2 CERS6 AC079767.3 SEMA3E ITGA4 ZNF696 STAG3L1 RP11-290H9.2 PRPH2 MXD4 NF1P8 CA8 AC005014.5 BMS1P10 IL20RB TMEM196 CD37
MTCYBP21 RP11-535I24.2 SPRY1 ACKR1 STEAP4 RP11-578C11.2 CIDEC HTRA1 BRICD5 SFRP2 GCOM1 NPDC1 THBS4 RXFP2 HDAC7 POTEE ANGPTL7 AC226119.4 COX19 FMO2 FBN2 STK10 RP11-578F21.10 VSNL1 RP11-18M17.1

Transcription factor: FOXD4L4 (forkhead box D4 like 4)
